microRNA set: mRNA 3'-splice site recognition (GO:0000389)
Species: Homo sapiens
Database: miEAA, GO Annotations indirect mature

microRNAs (246):
hsa-let-7f-5p, hsa-miR-4753-3p, hsa-miR-186-5p, hsa-miR-508-5p, hsa-miR-6085, hsa-miR-21-3p, hsa-miR-150-5p, hsa-miR-6858-5p, hsa-miR-526b-3p, hsa-miR-4687-5p, hsa-miR-185-5p, hsa-miR-603, hsa-miR-6715a-3p, hsa-miR-129-5p, hsa-miR-16-5p, hsa-miR-8485, hsa-miR-17-5p, hsa-miR-4486, hsa-miR-4644, hsa-miR-450b-5p, hsa-miR-1262, hsa-miR-320c, hsa-miR-744-3p, hsa-miR-520g-3p, hsa-miR-651-3p,
hsa-miR-106a-3p, hsa-miR-6793-5p, hsa-miR-320b, hsa-miR-6729-5p, hsa-miR-454-3p, hsa-miR-6855-5p, hsa-miR-4423-5p, hsa-miR-661, hsa-miR-320d, hsa-miR-548ac, hsa-miR-130b-3p, hsa-miR-924, hsa-miR-3185, hsa-miR-671-5p, hsa-miR-3194-5p, hsa-miR-504-3p, hsa-miR-935, hsa-miR-6787-3p, hsa-miR-186-3p, hsa-miR-103a-3p, hsa-miR-19a-5p, hsa-miR-548bb-3p, hsa-miR-6849-3p, hsa-miR-6124, hsa-miR-544a,
hsa-miR-4639-3p, hsa-miR-302d-3p, hsa-miR-520h, hsa-miR-6789-3p, hsa-miR-216a-5p, hsa-miR-6513-5p, hsa-miR-4298, hsa-miR-3133, hsa-miR-519c-3p, hsa-miR-5704, hsa-miR-512-3p, hsa-miR-6813-5p, hsa-miR-19b-1-5p, hsa-miR-6129, hsa-miR-5691, hsa-miR-1295b-3p, hsa-miR-451b, hsa-miR-4259, hsa-miR-520c-3p, hsa-miR-7703, hsa-miR-4441, hsa-miR-495-3p, hsa-miR-4645-5p, hsa-miR-519d-3p, hsa-miR-302a-3p,
hsa-miR-3606-3p, hsa-miR-8064, hsa-miR-302e, hsa-miR-4518, hsa-miR-4428, hsa-miR-329-3p, hsa-miR-6507-5p, hsa-miR-3941, hsa-miR-221-3p, hsa-miR-106b-5p, hsa-miR-615-3p, hsa-miR-548h-3p, hsa-miR-4514, hsa-miR-6736-5p, hsa-miR-6736-3p, hsa-miR-668-5p, hsa-miR-4701-3p, hsa-miR-211-3p, hsa-miR-383-3p, hsa-miR-130b-5p, hsa-miR-6738-3p, hsa-miR-571, hsa-miR-15a-3p, hsa-miR-3158-5p, hsa-miR-6720-3p,
hsa-miR-6859-3p, hsa-miR-3150b-3p, hsa-miR-520e-3p, hsa-miR-4649-5p, hsa-miR-371a-5p, hsa-miR-5688, hsa-miR-1276, hsa-miR-6809-3p, hsa-miR-4663, hsa-miR-2052, hsa-miR-362-3p, hsa-miR-3187-3p, hsa-miR-507, hsa-miR-4673, hsa-miR-450a-1-3p, hsa-miR-524-5p, hsa-miR-3130-3p, hsa-miR-548as-3p, hsa-miR-1205, hsa-miR-302c-3p, hsa-miR-450a-5p, hsa-miR-3680-3p, hsa-miR-557, hsa-miR-1266-5p, hsa-miR-193b-5p,
hsa-miR-887-5p, hsa-miR-1267, hsa-miR-627-3p, hsa-miR-4429, hsa-miR-5589-5p, hsa-miR-216b-5p, hsa-miR-3065-3p, hsa-miR-500b-3p, hsa-miR-520d-3p, hsa-miR-32-3p, hsa-miR-3652, hsa-miR-3135b, hsa-miR-3194-3p, hsa-miR-6771-3p, hsa-miR-6794-3p, hsa-miR-4717-5p, hsa-miR-24-3p, hsa-miR-1184, hsa-miR-4668-3p, hsa-miR-6715b-3p, hsa-miR-7155-5p, hsa-miR-367-5p, hsa-miR-489-3p, hsa-miR-373-3p, hsa-miR-4295,
hsa-miR-4710, hsa-miR-3666, hsa-miR-7151-3p, hsa-miR-4435, hsa-miR-320a-3p, hsa-miR-520b-3p, hsa-miR-5195-5p, hsa-miR-3919, hsa-miR-548s, hsa-miR-652-3p, hsa-miR-5698, hsa-miR-6741-5p, hsa-miR-6720-5p, hsa-miR-3913-5p, hsa-miR-193b-3p, hsa-miR-92a-3p, hsa-miR-4438, hsa-miR-301b-3p, hsa-miR-3672, hsa-miR-520d-5p, hsa-miR-122b-3p, hsa-miR-4797-5p, hsa-miR-301a-3p, hsa-miR-4690-3p, hsa-miR-302b-3p,
hsa-miR-20b-5p, hsa-miR-1285-5p, hsa-miR-939-3p, hsa-miR-4793-3p, hsa-miR-372-3p, hsa-miR-9500, hsa-miR-1304-3p, hsa-miR-5007-5p, hsa-miR-548d-3p, hsa-miR-4696, hsa-miR-588, hsa-miR-577, hsa-miR-4258, hsa-miR-3907, hsa-miR-4507, hsa-miR-513a-3p, hsa-miR-4536-3p, hsa-miR-124-3p, hsa-miR-539-5p, hsa-miR-7-2-3p, hsa-miR-4252, hsa-miR-3170, hsa-miR-766-3p, hsa-miR-3122, hsa-miR-20a-5p,
hsa-miR-520a-3p, hsa-miR-6805-3p, hsa-miR-4284, hsa-miR-106a-5p, hsa-miR-744-5p, hsa-miR-4755-3p, hsa-miR-4294, hsa-miR-130a-3p, hsa-miR-4692, hsa-let-7a-5p, hsa-miR-3940-5p, hsa-miR-6512-3p, hsa-miR-4267, hsa-miR-19b-2-5p, hsa-miR-548c-3p, hsa-miR-4701-5p, hsa-miR-4731-5p, hsa-miR-4437, hsa-miR-548z, hsa-miR-4522, hsa-miR-6807-5p, hsa-miR-1302, hsa-miR-6821-5p, hsa-miR-4270, hsa-miR-4784,
hsa-miR-421, hsa-miR-6501-5p, hsa-miR-6832-3p, hsa-miR-548ao-5p, hsa-miR-6864-3p, hsa-miR-5685, hsa-miR-93-5p, hsa-miR-4283, hsa-miR-4689, hsa-miR-122-5p, hsa-miR-7-1-3p, hsa-miR-4430, hsa-miR-431-5p, hsa-miR-4432, hsa-miR-8055, hsa-miR-548ax, hsa-miR-4306, hsa-miR-802, hsa-miR-513c-3p, hsa-miR-17-3p, hsa-miR-6754-5p
